GO term: negative regulation of osteoclast proliferation
Species: Bos taurus
Database: Gene Ontology annotations
Description: Any process that decreases the rate, frequency, or extent of the multiplication or reproduction of osteoclasts, resulting in the expansion of an osteoclast cell population.
Identifier: GO:0090291
Parent terms: is a negative regulation of leukocyte proliferation; is a regulation of osteoclast proliferation
Regulates: negatively regulates osteoclast proliferation
Aspect: biological process
Evidence codes: IEA electronic annotation

Genes annotated directly (2):
- PHF7 (PHD finger protein 7): involved in, IEA
- GREM1 (gremlin 1, DAN family BMP antagonist): involved in, IEA
